TRKA (neurotrophic receptor tyrosine kinase 1)
Homo sapiens, KEA3, NetworKIN library

Content: substrates predicted by NetworKIN

Predicted substrates (76):
- RAP1A (RAP1A, member of RAS oncogene family)
- GFAP (glial fibrillary acidic protein)
- MGAT5 (alpha-1,6-mannosylglycoprotein 6-beta-N-acetylglucosaminyltransferase)
- CRK (CRK proto-oncogene, adaptor protein)
- EPN1 (epsin 1)
- EPS15 (epidermal growth factor receptor pathway substrate 15)
- ALK (ALK receptor tyrosine kinase)
- PIK3CA (phosphatidylinositol-4,5-bisphosphate 3-kinase catalytic subunit alpha)
- PIK3CB (phosphatidylinositol-4,5-bisphosphate 3-kinase catalytic subunit beta)
- PIK3R1 (phosphoinositide-3-kinase regulatory subunit 1)
- IRS4 (insulin receptor substrate 4)
- ENO2 (enolase 2)
- SHC3 (SHC adaptor protein 3)
- NTS (neurotensin)
- RB1 (RB transcriptional corepressor 1)
- TRAF6 (TNF receptor associated factor 6)
- APBA2 (amyloid beta precursor protein binding family A member 2)
- SLITRK6 (SLIT and NTRK like family member 6)
- BDNF (brain derived neurotrophic factor)
- PTPN1 (protein tyrosine phosphatase non-receptor type 1)
- GIPC1 (GIPC PDZ domain containing family member 1)
- CBL (Cbl proto-oncogene)
- IRS1 (insulin receptor substrate 1)
- INSR (insulin receptor)
- AATF (apoptosis antagonizing transcription factor)
- KIDINS220 (kinase D interacting substrate 220)
- CAV1 (caveolin 1)
- SQSTM1 (sequestosome 1)
- EPN2 (epsin 2)
- CBLB (Cbl proto-oncogene B)
- CBLC (Cbl proto-oncogene C)
- EGF (epidermal growth factor)
- PLCG2 (phospholipase C gamma 2)
- IRS2 (insulin receptor substrate 2)
- MAPK3 (mitogen-activated protein kinase 3)
- SH3GLB2 (SH3 domain containing GRB2 like, endophilin B2)
- DYNLL1 (dynein light chain LC8-type 1)
- EGFR (epidermal growth factor receptor)
- JUN (Jun proto-oncogene, AP-1 transcription factor subunit)
- RANBP2 (RAN binding protein 2)
- SLITRK5 (SLIT and NTRK like family member 5)
- GRB2 (growth factor receptor bound protein 2)
- SYP (synaptophysin)
- RASGRF1 (Ras protein specific guanine nucleotide releasing factor 1)
- FRS2 (fibroblast growth factor receptor substrate 2)
- PDGFRB (platelet derived growth factor receptor beta)
- RGS19 (regulator of G protein signaling 19)
- PIK3R2 (phosphoinositide-3-kinase regulatory subunit 2)
- SPTLC1 (serine palmitoyltransferase long chain base subunit 1)
- EPN3 (epsin 3)
- NTRK1 (neurotrophic receptor tyrosine kinase 1)
- NTRK3 (neurotrophic receptor tyrosine kinase 3)
- SH3GL1 (SH3 domain containing GRB2 like 1, endophilin A2)
- FYN (FYN proto-oncogene, Src family tyrosine kinase)
- FZD1 (frizzled class receptor 1)
- PIK3CD (phosphatidylinositol-4,5-bisphosphate 3-kinase catalytic subunit delta)
- FOS (Fos proto-oncogene, AP-1 transcription factor subunit)
- PTPN12 (protein tyrosine phosphatase non-receptor type 12)
- SH2B2 (SH2B adaptor protein 2)
- SH2B3 (SH2B adaptor protein 3)
- NGFR (nerve growth factor receptor)
- TPM1 (tropomyosin 1)
- CSK (C-terminal Src kinase)
- PRPH (peripherin)
- HSP90AA1 (heat shock protein 90 alpha family class A member 1)
- JAK2 (Janus kinase 2)
- RASA1 (RAS p21 protein activator 1)
- PIK3CG (phosphatidylinositol-4,5-bisphosphate 3-kinase catalytic subunit gamma)
- PIK3R3 (phosphoinositide-3-kinase regulatory subunit 3)
- TPR (translocated promoter region, nuclear basket protein)
- KIT (KIT proto-oncogene, receptor tyrosine kinase)
- TPM3 (tropomyosin 3)
- APP (amyloid beta precursor protein)
- TFG (trafficking from ER to golgi regulator)
- CDC42 (cell division cycle 42)
- RANBP9 (RAN binding protein 9)
